Organism: Homo sapiens
Source: Alliance of Genome Resources disease annotations
Evidence codes: IAGP association of genotype and phenotype

Associated genes (1):
- RSPO4 (R-spondin 4): implicated, IAGP

Disease: nonsyndromic congenital nail disorder 4
A nonsyndromic congenital nail disorder that is characterized by complete absence or severe hypoplasia of all fingernails and toenails without significant bone anomalies, and that has material basis in homozygous or compound heterozygous mutation in the R-spondin-4 gene on chromosome 20p13.
Identifier: DOID:0080082
Synonyms: Anonychia; ANONYCHIA/HYPONYCHIA CONGENITA; anonychia congenita; ANONYCHIA TOTALIS; Hyponychia congenita; NDNC4
Parent terms: is a autosomal recessive disease; is a nonsyndromic congenital nail disorder
